# LINC00029

Organism: Homo sapiens
Source: Enrichr library lncHUB lncRNA Co-Expression
Set type: genes whose expression correlates most with the named gene across public RNA-seq samples
Resource: https://amp.pharm.mssm.edu/lnchub/

Genes (100):
- ACAP1 (ArfGAP with coiled-coil, ankyrin repeat and PH domains 1)
- ACSF3 (acyl-CoA synthetase family member 3)
- ADA (adenosine deaminase)
- ADAMTS17 (ADAM metallopeptidase with thrombospondin type 1 motif 17)
- APBB1IP (amyloid beta precursor protein binding family B member 1 interacting protein)
- ARL5C (ARF like GTPase 5C)
- ARPP21 (cAMP regulated phosphoprotein 21)
- ATP6AP1L (ATPase H+ transporting accessory protein 1 like (pseudogene))
- BCL11B (BCL11 transcription factor B)
- C12orf42 (chromosome 12 open reading frame 42)
- C17orf67 (chromosome 17 open reading frame 67)
- C22orf31 (chromosome 22 open reading frame 31)
- CARMIL2 (capping protein regulator and myosin 1 linker 2)
- CBFA2T3 (CBFA2/RUNX1 partner transcriptional co-repressor 3)
- CCR9 (C-C motif chemokine receptor 9)
- CD1A (CD1a molecule)
- CD1B (CD1b molecule)
- CD1C (CD1c molecule)
- CD1D (CD1d molecule)
- CD1E (CD1e molecule)
- CD2 (CD2 molecule)
- CD247 (CD247 molecule)
- CD3D (CD3 delta subunit of T-cell receptor complex)
- CD3E (CD3 epsilon subunit of T-cell receptor complex)
- CD3G (CD3 gamma subunit of T-cell receptor complex)
- CD6 (CD6 molecule)
- CD7 (CD7 molecule)
- CD8A (CD8 subunit alpha)
- CD8B (CD8 subunit beta)
- CD8B2 (CD8B family member 2)
- CDKN2D (cyclin dependent kinase inhibitor 2D)
- CEP128 (centrosomal protein 128)
- CIB2 (calcium and integrin binding family member 2)
- CXorf65 (chromosome X open reading frame 65)
- DEF6 (DEF6 guanine nucleotide exchange factor)
- DNTT (DNA nucleotidylexotransferase)
- E2F2 (E2F transcription factor 2)
- ELOVL4 (ELOVL fatty acid elongase 4)
- EPHB6 (EPH receptor B6)
- FAM240C (family with sequence similarity 240 member C)
- FLT3LG (fms related receptor tyrosine kinase 3 ligand)
- FOXR1 (forkhead box R1)
- GMFG (glia maturation factor gamma)
- GPSM3 (G protein signaling modulator 3)
- GRAP (GRB2 related adaptor protein)
- GRAP2 (GRB2 related adaptor protein 2)
- H1-10 (H1.10 linker histone)
- HMGB2 (high mobility group box 2)
- HMHB1 (histocompatibility minor HB-1)
- LAT (linker for activation of T cells)
- LCK (LCK proto-oncogene, Src family tyrosine kinase)
- LEF1 (lymphoid enhancer binding factor 1)
- LTB (lymphotoxin beta)
- MTRFR (mitochondrial translation release factor in rescue)
- MZB1 (marginal zone B and B1 cell specific protein)
- NAT14 (N-acetyltransferase 14 (putative))
- NEURL2 (neuralized E3 ubiquitin protein ligase 2)
- NFATC3 (nuclear factor of activated T cells 3)
- NUDT1 (nudix hydrolase 1)
- OR10R2 (olfactory receptor family 10 subfamily R member 2)
- OXCT2 (3-oxoacid CoA-transferase 2)
- PAXX (PAXX non-homologous end joining factor)
- PITPNM2 (phosphatidylinositol transfer protein membrane associated 2)
- PPP2R3B (protein phosphatase 2 regulatory subunit B''beta)
- PRMT7 (protein arginine methyltransferase 7)
- PSMB11 (proteasome subunit beta 11)
- PTCRA (pre T cell antigen receptor alpha)
- PTPRCAP (protein tyrosine phosphatase receptor type C associated protein)
- PVRIG (PVR related immunoglobulin domain containing)
- RAG2 (recombination activating 2)
- RHPN1 (rhophilin Rho GTPase binding protein 1)
- RNASEH2B (ribonuclease H2 subunit B)
- RPL28 (ribosomal protein L28)
- RPLP2 (ribosomal protein lateral stalk subunit P2)
- SASH3 (SAM and SH3 domain containing 3)
- SEPTIN1 (septin 1)
- SH2D1A (SH2 domain containing 1A)
- SH2D7 (SH2 domain containing 7)
- SH3TC1 (SH3 domain and tetratricopeptide repeats 1)
- SIT1 (signaling threshold regulating transmembrane adaptor 1)
- SIVA1 (SIVA1 apoptosis inducing factor)
- SLAMF1 (signaling lymphocytic activation molecule family member 1)
- SMPD3 (sphingomyelin phosphodiesterase 3)
- STAG3 (STAG3 cohesin complex component)
- STK11IP (serine/threonine kinase 11 interacting protein)
- STMN1 (stathmin 1)
- TBATA (thymus, brain and testes associated)
- TBC1D10C (TBC1 domain family member 10C)
- TCF7 (transcription factor 7)
- TFDP2 (transcription factor Dp-2)
- THEMIS (thymocyte selection associated)
- TMEM131L (transmembrane 131 like)
- TMEM275 (transmembrane protein 275)
- TMIGD2 (transmembrane and immunoglobulin domain containing 2)
- TRAF3IP3 (TRAF3 interacting protein 3)
- TRAT1 (T cell receptor associated transmembrane adaptor 1)
- TZMP1 (transition zone microprotein 1)
- UBASH3A (ubiquitin associated and SH3 domain containing A)
- VAV1 (vav guanine nucleotide exchange factor 1)
- ZAP70 (zeta chain of T cell receptor associated protein kinase 70)
